# AAGAB

Organism: Homo sapiens
Source: miEAA, miRTarBase mature

microRNAs (30):
- hsa-miR-557
- hsa-miR-92a-3p
- hsa-miR-548at-3p
- hsa-miR-450b-5p
- hsa-miR-548as-3p
- hsa-miR-548bb-3p
- hsa-miR-129-5p
- hsa-miR-548o-3p
- hsa-miR-548ap-3p
- hsa-miR-548ac
- hsa-miR-548t-3p
- hsa-miR-4477b
- hsa-miR-548ay-3p
- hsa-miR-651-3p
- hsa-miR-548aa
- hsa-miR-576-5p
- hsa-miR-548z
- hsa-miR-548h-3p
- hsa-miR-3680-3p
- hsa-miR-4799-5p
- hsa-miR-106a-3p
- hsa-miR-93-3p
- hsa-miR-1-5p
- hsa-miR-548d-3p
- hsa-miR-7856-5p
- hsa-miR-3691-3p
- hsa-miR-3184-3p
- hsa-miR-1323
- hsa-miR-507
- hsa-miR-4263
